Organism: Homo sapiens
Source: Harmonizome dataset DISEASES Text-mining Gene-Disease Association Evidence Scores
Set type: disease
Association: gene-disease associations from automated text-mining of biomedical literature
Measurement: association by text-mining

Genes (17):
EIF2AK4, BMPR2, KCNK3, ONECUT3, CD274, APLNR, GNLY, NPPB, ACVRL1, SNRNP70, GAA, ERAS, PDGFRB, SLC6A4, CAV1, ASRGL1, PDGFB

Set: pulmonary venoocclusive disease
OMIM mapping confirmed by DO. [SN]. (Human Disease Ontology, DOID_5453)
